Gray platelet syndrome
Homo sapiens, Enrichr library Rare Diseases AutoRIF Gene Lists

Set type: genes associated with a disease
Resource: https://amp.pharm.mssm.edu/geneshot/

Genes (97):
- ARC (activity regulated cytoskeleton associated protein)
- ANKRD26 (ankyrin repeat domain 26)
- VAMP7 (vesicle associated membrane protein 7)
- POMC (proopiomelanocortin)
- VIPAS39 (VPS33B interacting protein, apical-basolateral polarity regulator, spe-39 homolog)
- NBEAL2 (neurobeachin like 2)
- POLL (DNA polymerase lambda)
- RUNX1 (RUNX family transcription factor 1)
- TPO (thyroid peroxidase)
- AVP (arginine vasopressin)
- PCSK9 (proprotein convertase subtilisin/kexin type 9)
- UNC13D (unc-13 homolog D)
- CD36 (CD36 molecule (CD36 blood group))
- CYCS (cytochrome c, somatic)
- RAC1 (Rac family small GTPase 1)
- LOX (lysyl oxidase)
- VAMP3 (vesicle associated membrane protein 3)
- TUBB1 (tubulin beta 1 class VI)
- CA2 (carbonic anhydrase 2)
- RBM8A (RNA binding motif protein 8A)
- STIM1 (stromal interaction molecule 1)
- PLXNB1 (plexin B1)
- RASGRP2 (RAS guanyl releasing protein 2)
- TREML1 (triggering receptor expressed on myeloid cells like 1)
- ZFPM1 (zinc finger protein, FOG family member 1)
- NOTCH4 (notch receptor 4)
- CD34 (CD34 molecule)
- DOCK7 (dedicator of cytokinesis 7)
- APP (amyloid beta precursor protein)
- FASLG (Fas ligand)
- MASTL (microtubule associated serine/threonine kinase like)
- THBS1 (thrombospondin 1)
- GATA1 (GATA binding protein 1)
- RABGGTA (Rab geranylgeranyltransferase subunit alpha)
- KIT (KIT proto-oncogene, receptor tyrosine kinase)
- MITF (melanocyte inducing transcription factor)
- BCR (BCR activator of RhoGEF and GTPase)
- TG (thyroglobulin)
- LRBA (LPS responsive beige-like anchor protein)
- VAC14 (VAC14 component of PIKFYVE complex)
- PGP (phosphoglycolate phosphatase)
- HPD (4-hydroxyphenylpyruvate dioxygenase)
- ABCG5 (ATP binding cassette subfamily G member 5)
- CISD1 (CDGSH iron sulfur domain 1)
- IRF8 (interferon regulatory factor 8)
- CD63 (CD63 molecule)
- GFI1B (growth factor independent 1B transcriptional repressor)
- CD9 (CD9 molecule)
- GATA2 (GATA binding protein 2)
- GALE (UDP-galactose-4-epimerase)
- PLAU (plasminogen activator, urokinase)
- ITGA2 (integrin subunit alpha 2)
- VPS33B (VPS33B late endosome and lysosome associated)
- FLNA (filamin A)
- ACTN1 (actinin alpha 1)
- POLE (DNA polymerase epsilon, catalytic subunit)
- SRC (SRC proto-oncogene, non-receptor tyrosine kinase)
- FAS (Fas cell surface death receptor)
- JAM3 (junctional adhesion molecule 3)
- LYST (lysosomal trafficking regulator)
- PF4 (platelet factor 4)
- SERPING1 (serpin family G member 1)
- VWF (von Willebrand factor)
- LTBP1 (latent transforming growth factor beta binding protein 1)
- P2RY12 (purinergic receptor P2Y12)
- TTPA (alpha tocopherol transfer protein)
- RAP1B (RAP1B, member of RAS oncogene family)
- SP4 (Sp4 transcription factor)
- VAMP8 (vesicle associated membrane protein 8)
- JAG1 (jagged canonical Notch ligand 1)
- FLI1 (Fli-1 proto-oncogene, ETS transcription factor)
- SPARC (secreted protein acidic and cysteine rich)
- ABCG8 (ATP binding cassette subfamily G member 8)
- HPS3 (HPS3 biogenesis of lysosomal organelles complex 2 subunit 1)
- GP1BA (glycoprotein Ib platelet subunit alpha)
- MPO (myeloperoxidase)
- IBSP (integrin binding sialoprotein)
- RAN (RAN, member RAS oncogene family)
- HPS1 (HPS1 biogenesis of lysosomal organelles complex 3 subunit 1)
- PRKACG (protein kinase cAMP-activated catalytic subunit gamma)
- MYH9 (myosin heavy chain 9)
- MMP2 (matrix metallopeptidase 2)
- PECAM1 (platelet and endothelial cell adhesion molecule 1)
- PDGFB (platelet derived growth factor subunit B)
- MOS (MOS proto-oncogene, serine/threonine kinase)
- SYK (spleen associated tyrosine kinase)
- CISD2 (CDGSH iron sulfur domain 2)
- MPL (MPL proto-oncogene, thrombopoietin receptor)
- SERPINE2 (serpin family E member 2)
- SCARB1 (scavenger receptor class B member 1)
- EFS (embryonal Fyn-associated substrate)
- FRY (FRY microtubule binding protein)
- ITGB3 (integrin subunit beta 3)
- TIMP2 (TIMP metallopeptidase inhibitor 2)
- PF4V1 (platelet factor 4 variant 1)
- SEC16A (SEC16 homolog A, endoplasmic reticulum export factor)
- EGFR (epidermal growth factor receptor)
